# Intellectual disability

Organism: Homo sapiens
Source: miEAA, MNDR precursor

microRNAs (513):
hsa-mir-218-1 hsa-mir-302f hsa-mir-1302-4 hsa-mir-130b hsa-mir-140 hsa-mir-298 hsa-mir-1180 hsa-mir-1-1 hsa-mir-106a hsa-mir-18b hsa-mir-550b-2 hsa-mir-32 hsa-mir-93 hsa-mir-548d-1 hsa-mir-659 hsa-mir-1181 hsa-mir-27b hsa-mir-383 hsa-mir-450b hsa-mir-337 hsa-mir-367 hsa-mir-34a hsa-mir-297 hsa-mir-511 hsa-mir-320b-2
hsa-mir-135a-2 hsa-mir-1228 hsa-mir-34c hsa-mir-1224 hsa-mir-1207 hsa-mir-548d-2 hsa-mir-200a hsa-mir-1179 hsa-mir-657 hsa-mir-3186 hsa-mir-1297 hsa-mir-520a hsa-mir-671 hsa-mir-218-2 hsa-mir-143 hsa-mir-1202 hsa-mir-9-2 hsa-mir-493 hsa-mir-199a-1 hsa-mir-526b hsa-mir-378e hsa-mir-765 hsa-mir-3179-2 hsa-mir-525 hsa-mir-1236
hsa-mir-599 hsa-mir-147a hsa-mir-193a hsa-mir-514a-2 hsa-mir-499b hsa-mir-675 hsa-mir-512-2 hsa-mir-7-2 hsa-mir-24-2 hsa-mir-27a hsa-mir-520d hsa-mir-601 hsa-mir-183 hsa-mir-519c hsa-mir-216a hsa-mir-1247 hsa-mir-221 hsa-let-7f-1 hsa-mir-3179-1 hsa-mir-488 hsa-mir-92a-1 hsa-mir-181c hsa-mir-1302-3 hsa-mir-222 hsa-mir-744
hsa-mir-25 hsa-mir-19b-1 hsa-mir-365a hsa-mir-512-1 hsa-mir-1275 hsa-mir-520g hsa-mir-302d hsa-mir-564 hsa-mir-641 hsa-mir-515-1 hsa-mir-320c-1 hsa-mir-621 hsa-mir-30e hsa-mir-610 hsa-mir-942 hsa-mir-941-4 hsa-mir-15b hsa-mir-1245a hsa-mir-190b hsa-mir-514a-3 hsa-mir-1231 hsa-mir-523 hsa-mir-92b hsa-mir-384 hsa-mir-153-2
hsa-mir-1245b hsa-mir-194-1 hsa-mir-96 hsa-mir-519d hsa-mir-513a-2 hsa-mir-372 hsa-mir-513a-1 hsa-mir-1305 hsa-mir-1229 hsa-mir-376c hsa-mir-328 hsa-mir-101-1 hsa-mir-411 hsa-mir-548b hsa-mir-526a-2 hsa-mir-635 hsa-mir-519a-2 hsa-mir-362 hsa-mir-616 hsa-mir-941-3 hsa-mir-526a-1 hsa-mir-518c hsa-mir-524 hsa-mir-133a-1 hsa-let-7c
hsa-mir-1290 hsa-mir-208a hsa-mir-652 hsa-mir-1233-2 hsa-mir-642a hsa-mir-138-2 hsa-mir-192 hsa-mir-302b hsa-mir-1234 hsa-mir-548a-2 hsa-mir-614 hsa-mir-885 hsa-mir-196a-2 hsa-mir-19b-2 hsa-mir-593 hsa-mir-521-2 hsa-mir-381 hsa-mir-654 hsa-let-7d hsa-mir-513b hsa-mir-577 hsa-mir-378i hsa-mir-550a-2 hsa-let-7f-2 hsa-mir-518a-2
hsa-mir-20a hsa-mir-1302-8 hsa-mir-527 hsa-mir-1273c hsa-mir-378c hsa-mir-423 hsa-mir-1471 hsa-mir-450a-2 hsa-mir-135a-1 hsa-mir-375 hsa-mir-632 hsa-mir-499a hsa-mir-29c hsa-mir-485 hsa-mir-124-1 hsa-mir-424 hsa-mir-378d-2 hsa-mir-1287 hsa-mir-181b-1 hsa-mir-515-2 hsa-mir-98 hsa-mir-938 hsa-mir-944 hsa-mir-378d-1 hsa-mir-185
hsa-mir-2861 hsa-mir-3151 hsa-mir-142 hsa-mir-3130-2 hsa-mir-145 hsa-mir-191 hsa-mir-365b hsa-mir-124-3 hsa-mir-34b hsa-mir-518f hsa-mir-320b-1 hsa-mir-421 hsa-mir-517c hsa-mir-4257 hsa-mir-15a hsa-mir-410 hsa-mir-449a hsa-mir-455 hsa-let-7a-1 hsa-mir-1469 hsa-mir-663b hsa-mir-647 hsa-mir-122 hsa-mir-210 hsa-mir-544b
hsa-mir-33b hsa-mir-510 hsa-mir-124-2 hsa-mir-1266 hsa-mir-338 hsa-mir-1296 hsa-mir-1-2 hsa-mir-718 hsa-mir-24-1 hsa-mir-1301 hsa-mir-30a hsa-mir-454 hsa-mir-17 hsa-mir-378f hsa-mir-151b hsa-mir-320e hsa-mir-591 hsa-mir-194-2 hsa-mir-1285-2 hsa-mir-141 hsa-mir-125a hsa-mir-1286 hsa-mir-370 hsa-mir-200b hsa-mir-378b
hsa-mir-550a-1 hsa-mir-492 hsa-mir-320d-1 hsa-mir-633 hsa-mir-504 hsa-mir-363 hsa-mir-376a-2 hsa-mir-9-3 hsa-mir-3196 hsa-mir-374a hsa-mir-101-2 hsa-mir-636 hsa-mir-769 hsa-mir-212 hsa-mir-572 hsa-mir-452 hsa-mir-1260a hsa-mir-575 hsa-mir-642b hsa-mir-99b hsa-mir-495 hsa-mir-30c-2 hsa-mir-1909 hsa-mir-181d hsa-mir-30d
hsa-mir-611 hsa-mir-494 hsa-mir-513c hsa-mir-425 hsa-mir-874 hsa-mir-187 hsa-mir-615 hsa-mir-509-2 hsa-mir-215 hsa-mir-204 hsa-mir-340 hsa-mir-551a hsa-mir-502 hsa-mir-873 hsa-mir-1256 hsa-mir-569 hsa-mir-517a hsa-mir-92a-2 hsa-mir-301b hsa-mir-323a hsa-mir-10b hsa-mir-301a hsa-mir-500a hsa-let-7a-2 hsa-mir-22
hsa-mir-148a hsa-mir-127 hsa-mir-193b hsa-mir-129-2 hsa-mir-10a hsa-mir-103a-1 hsa-mir-146b hsa-mir-638 hsa-mir-542 hsa-mir-103b-2 hsa-mir-514a-1 hsa-mir-302c hsa-mir-29b-2 hsa-mir-570 hsa-mir-330 hsa-mir-182 hsa-mir-433 hsa-mir-198 hsa-mir-299 hsa-mir-451b hsa-mir-449c hsa-mir-138-1 hsa-mir-148b hsa-mir-3940 hsa-mir-3130-1
hsa-mir-711 hsa-mir-432 hsa-mir-196b hsa-mir-134 hsa-mir-296 hsa-mir-139 hsa-mir-1227 hsa-mir-552 hsa-mir-520c hsa-mir-33a hsa-mir-1322 hsa-mir-767 hsa-mir-1302-2 hsa-mir-329-2 hsa-mir-449b hsa-mir-1302-6 hsa-mir-612 hsa-mir-20b hsa-mir-376b hsa-mir-335 hsa-mir-151a hsa-mir-186 hsa-mir-195 hsa-mir-378g hsa-mir-23a
hsa-mir-144 hsa-mir-146a hsa-mir-29b-1 hsa-mir-331 hsa-mir-378h hsa-let-7b hsa-let-7i hsa-mir-519e hsa-mir-26a-1 hsa-mir-498 hsa-mir-216b hsa-mir-126 hsa-mir-622 hsa-mir-130a hsa-mir-933 hsa-mir-378a hsa-mir-491 hsa-mir-518a-1 hsa-mir-18a hsa-mir-497 hsa-mir-190a hsa-mir-629 hsa-mir-202 hsa-mir-595 hsa-mir-1285-1
hsa-mir-369 hsa-mir-548a-1 hsa-mir-199b hsa-mir-941-1 hsa-mir-1302-1 hsa-mir-516b-1 hsa-mir-324 hsa-mir-28 hsa-mir-21 hsa-mir-16-2 hsa-mir-516a-2 hsa-mir-619 hsa-mir-371a hsa-mir-129-1 hsa-mir-136 hsa-mir-30b hsa-mir-509-3 hsa-mir-374b hsa-mir-600 hsa-mir-539 hsa-mir-627 hsa-mir-7-3 hsa-mir-211 hsa-mir-1233-1 hsa-mir-99a
hsa-mir-605 hsa-mir-339 hsa-mir-329-1 hsa-mir-1258 hsa-mir-1183 hsa-mir-30c-1 hsa-mir-1249 hsa-mir-197 hsa-mir-19a hsa-mir-16-1 hsa-mir-521-1 hsa-mir-199a-2 hsa-mir-7-1 hsa-mir-345 hsa-mir-561 hsa-mir-625 hsa-mir-489 hsa-mir-662 hsa-mir-128-1 hsa-mir-105-1 hsa-mir-3179-3 hsa-mir-490 hsa-mir-325 hsa-mir-519b hsa-mir-503
hsa-mir-302e hsa-mir-574 hsa-mir-487b hsa-mir-326 hsa-mir-548a-3 hsa-mir-133a-2 hsa-mir-1323 hsa-mir-373 hsa-mir-658 hsa-mir-519a-1 hsa-mir-26a-2 hsa-mir-147b hsa-mir-450a-1 hsa-mir-508 hsa-mir-1915 hsa-mir-196a-1 hsa-mir-1246 hsa-mir-758 hsa-mir-637 hsa-mir-181a-1 hsa-mir-181b-2 hsa-mir-379 hsa-mir-596 hsa-mir-1303 hsa-mir-483
hsa-mir-506 hsa-mir-1827 hsa-mir-500b hsa-mir-103a-2 hsa-mir-29a hsa-mir-1302-5 hsa-let-7g hsa-mir-382 hsa-let-7a-3 hsa-mir-214 hsa-mir-584 hsa-mir-125b-1 hsa-mir-516b-2 hsa-mir-550a-3 hsa-mir-655 hsa-mir-4306 hsa-mir-154 hsa-mir-100 hsa-mir-31 hsa-mir-105-2 hsa-mir-132 hsa-mir-409 hsa-mir-509-1 hsa-mir-320d-2 hsa-mir-532
hsa-mir-660 hsa-mir-302a hsa-mir-505 hsa-mir-2355 hsa-mir-624 hsa-mir-431 hsa-mir-550b-1 hsa-mir-320c-2 hsa-mir-9-1 hsa-mir-590 hsa-mir-103b-1 hsa-mir-208b hsa-mir-598 hsa-mir-223 hsa-mir-661 hsa-mir-155 hsa-mir-501 hsa-let-7e hsa-mir-26b hsa-mir-200c hsa-mir-376a-1 hsa-mir-95 hsa-mir-224 hsa-mir-628 hsa-mir-205
hsa-mir-640 hsa-mir-377 hsa-mir-149 hsa-mir-589 hsa-mir-484 hsa-mir-522 hsa-mir-2110 hsa-mir-668 hsa-mir-137 hsa-mir-520f hsa-mir-323b hsa-mir-760 hsa-mir-23b hsa-mir-135b hsa-mir-1293 hsa-mir-487a hsa-mir-708 hsa-mir-518e hsa-mir-342 hsa-mir-766 hsa-mir-150 hsa-mir-181a-2 hsa-mir-630 hsa-mir-582 hsa-mir-545
hsa-mir-548c hsa-mir-1299 hsa-mir-152 hsa-mir-153-1 hsa-mir-361 hsa-mir-188 hsa-mir-125b-2 hsa-mir-128-2 hsa-mir-1271 hsa-mir-1302-7 hsa-mir-106b hsa-mir-346 hsa-mir-516a-1
